# Sjogren-Larsson syndrome

Organism: Homo sapiens
Source: GenCC gene-disease validity submissions

Genes (1):
- ALDH3A2 (aldehyde dehydrogenase 3 family member A2): strong (autosomal recessive, Labcorp Genetics (formerly Invitae)) PMID:9829906 PMID:10577908; definitive (autosomal recessive, Myriad Women's Health); supportive (autosomal recessive, Orphanet); definitive (autosomal recessive, G2P) PMID:8528251 PMID:9027499; 2 more

Identifier: MONDO:0010031
